# PMC9879425-pone.0280989.s004.XLS-GSE112369 DOWN-The Downregulated Genes Of The GSE112369 Dataset

Organism: Homo sapiens
Source: Enrichr library Rummagene signatures
Set type: gene sets mined from supplementary tables of open-access papers
Resource: https://rummagene.com/

Labelled down (1098):
A4GNT, AADAC, AADAT, ABAT, ABCA1, ABCC3, ACER2, ACKR4, ACOT9, ACOX1, ACP5, ACSL1, ACSL3, ACSL5, ACTA2, ACVR1, ADAM28, ADAM9, ADAMTS9, ADGRF1, ADGRG2, ADGRG6, ADH1A, ADH1B, ADH1C,
ADM, ADRA2A, ADRB2, AFF4, AGO4, AGPAT4, AHNAK, AHR, AJUBA, AK4, AK4P3, AKAP12, AKR1B1, AKR1B10, AKR1B15, AKR1C1, AKR1C2, AKR1C3, AKR1C4, AKR7A2, AKR7A3, AKR7L, AKTIP, ALCAM, ALDH1A2,
ALDH1A3, ALDH3A1, ALDH3B1, ALDOB, AMOTL2, AMT, ANG, ANGPTL4, ANK1, ANKRD1, ANKRD13A, ANKRD29, ANO5, ANXA1, ANXA10, ANXA3, ANXA5, APH1B, APOBEC3B, APOBEC3D, APOBEC3F, APOBEC3G, APOBEC3H, APOL1, APOL2,
AQP5, ARFGAP3, ARHGAP18, ARHGAP21, ARHGAP24, ARHGAP26, ARHGAP29, ARHGAP44, ARHGAP6, ARHGDIB, ARHGEF10, ARHGEF28, ARHGEF3, ARHGEF37, ARL14, ARL6IP5, ARMC9, ARMCX1, ARMCX2, ARNT2, ASPHD2, ATF3, ATP11B, ATP6V1G1, ATP7B,
ATP8A1, ATXN1, AVIL, B3GALT5, B3GAT2, B3GNT6, B3GNT7, B4GALT1, BACE2, BANK1, BATF, BAX, BBX, BCAS1, BCL2L14, BCL2L15, BCL6, BDH2, BEND7, BEX3, BEX4, BHLHE40, BIK, BIRC3, BLNK,
BLVRA, BMAL2, BMP2, BMPR2, BMX, BNIP3, BNIP3L, BNIP5, BORCS7, BPIFB1, C1GALT1, C1RL, CA13, CA2, CA9, CADM1, CADPS2, CAPN12, CAPN2, CAPN5, CAPN6, CAPN8, CAPN9, CAPRIN2, CARD11,
CARD6, CASP4, CASP5, CASP7, CAST, CAV1, CAV2, CAVIN2, CAVIN3, CAVIN4, CBR4, CCDC186, CCDC198, CCDC68, CCDC88A, CCK, CCL20, CCL26, CCL28, CCN1, CCN2, CCNDBP1, CCNG1, CCNG2, CD2AP,
CD47, CD59, CD74, CD99, CDC14B, CDC14C, CDC42EP3, CDC50B, CDCP1, CDH26, CDH3, CDKN1A, CDKN2A, CDKN2B, CDS1, CEP85L, CFAP46, CFB, CFI, CFL2, CFTR, CHIC1, CHMP1B, CHST4, CLCN4,
CLDN18, CLDN2, CLDN22, CLDN23, CLIC3, CLIC4, CLIC6, CLIP4, CLMN, CLTRN, CLVS1, CMPK2, CMTM7, CNN3, CNTLN, COL17A1, COL18A1, COLGALT2, COTL1, CPD, CPEB2, CPEB4, CREB3L1, CREB5, CRISPLD2,
CROT, CRYZL1, CTDSPL, CTNNAL1, CTNS, CTSE, CTSH, CXADR, CXCL1, CXCL17, CXCL2, CXCL3, CXCL5, CXCL6, CXCR4, CYB5D2, CYB5R2, CYFIP2, CYP2C18, CYP2E1, CYP3A5, CYSTM1, CYTIP, DAB2, DAPK1,
DAPP1, DBR1, DDB2, DDX3Y, DDX60, DENND2D, DGKG, DGLUCY, DHRS3, DHX58, DIPK1C, DKK3, DKK4, DLC1, DMD, DMKN, DMRTA1, DNAAF9, DNAH11, DNAJB14, DNAJC18, DNALI1, DND1, DOCK7, DOCK9,
DOP1B, DPYSL3, DRAM1, DST, DUOX2, DUOXA2, DUSP1, DUSP4, DUSP5, DYNC1H1, DZIP1L, E2F8, ECI2, EDA2R, EDEM3, EDN1, EEIG1, EFNA1, EFNA5, EGFL6, EGLN3, EIF2AK3, EIF4E3, ELF3, ELOVL5,
ELOVL6, EMP1, ENC1, ENDOD1, ENTPD3, ENTPD7, ENTREP1, EPB41L1, EPDR1, EPN3, ERLN, ERO1A, ETFBKMT, ETNK1, ETV5, EVA1C, EXPH5, EYA2, EZR, F2RL1, F3, FA2H, FADS1, FADS2, FAM107B,
FAM110B, FAM13A, FAM149A, FAM174A, FAM241A, FAM3C, FAM43A, FAR1, FAS, FAT1, FBP2, FBXL2, FBXO34, FCHO2, FER1L6, FGFR2, FHDC1, FHL2, FILIP1L, FLII, FMN1, FMNL2, FNDC4, FOXA1, FOXL1,
FOXP1, FOXQ1, FRAS1, FRMD4B, FRMD5, FRY, FTSJ1, FUT2, FUT2BP, FUT8, FUT9, FUZ, FXYD3, FYCO1, FYN, FYRD1, FZD4, FZD6, GABRP, GADD45B, GAL3ST4, GALE, GALNT10, GALNT12, GALNT18,
GALNT3, GALNT5, GALNT6, GALNT7, GATA5, GATA6, GATM, GBP1, GBP2, GBP3, GCKR, GCNT1, GCNT2, GDF15, GKN1, GKN2, GLIS3, GLUL, GNAQ, GNE, GNPDA2, GOLM1, GPR87, GPRC5A, GPRC5B,
GPRC5C, GPX8, GRAMD1B, GRK5, GSAP, GSN, GSPT2, GSTZ1, GULP1, H1-3, HABP2, HAS3, HBEGF, HCAR1, HCK, HDAC9, HEG1, HHAT, HIF1A, HK1, HLA-DMA, HLA-DRA, HLA-DRB1, HLA-DRB3, HLA-DRB4,
HLA-DRB5, HMGCS1, HNMT, HOMER2, HOOK3, HPGD, HPSE, HS3ST1, HS3ST5, HSBP1L1, HSPA13, HSPA4L, HSPG2, HTR2B, HYAL1, IBTK, IFI27, IFI27L1, IFI27L2, IFI44, IFIT2, IFIT3, IFITM2, IFITM3, IFNAR1,
IFNAR2, IGF1R, IGFBPL1, IKBIP, IKZF2, IL18, IL1R1, IL1R2, IL1RN, IL6ST, IMMP2L, INPP4B, INSIG2, IQGAP1, IQGAP2, IRAG2, IRAK3, ITGA2, ITGA3, ITGAV, ITPR1, ITSN1, JADE1, JAG1, JAK2,
JAM3, JAZF1, JUN, KAT2B, KCNAB1, KCNC4, KCNE2, KCNE3, KCNK1, KCNK15, KCNN4, KCNQ1, KCNS3, KCTD12, KDELR3, KIAA0513, KIAA1217, KIF26B, KIFC3, KIT, KITLG, KLF4, KLF9, KLHDC7A, KLHL3,
KLHL5, KLHL9, KLK10, KLK7, KRAS, KRT13, KRT15, KRT7, KRT80, KYAT3, L3MBTL4, LAMA3, LAMC2, LAMP5, LAMTOR3, LATS2, LBH, LCN2, LDB2, LDHB, LDLR, LGMN, LGR4, LHFPL2, LIFR,
LIMA1, LIPA, LIPF, LIPH, LITAF, LMAN1, LMO4, LMO7, LOXL1, LOXL4, LPAR1, LPAR6, LPIN1, LPL, LPP, LRMDA, LRP10, LRP12, LRRC4, LRRC8A, LRRFIP1, LRRN1, LRRTM1, LTBP1, LTF,
LURAP1L, LXN, LYPD1, MACC1, MACIR, MAF, MAFF, MAGI1, MAML2, MANBA, MANEA, MAP2, MAP4K4, MAP4K5, MAP9, MARCKS, MAST4, MATN3, MBNL2, MBOAT1, MBOAT2, MCTP1, MCU, MCUB, MDM2,
MECOM, MED18, MEIS1, MEIS2, MGAM, MIA3, MICALL1, MICU3, MINDY2, MITF, MLH1, MLLT3, MLPH, MMP1, MMP14, MMP7, MNDA, MPZL2, MRAP2, MRNIP, MRPL54, MSANTD3, MSMB, MSMO1, MTAP,
MUC1, MUC20, MUC6, MUCL3, MXD1, MYCN, MYO5B, MYO5C, MYOF, NABP1, NATD1, NAV1, NCMAP, NDFIP1, NDP, NEBL, NECTIN3, NEDD9, NEFL, NEK6, NELL1, NEXN, NFIX, NHS, NIBAN1,
NIPAL2, NME5, NMU, NMUR2, NOSTRIN, NR1D2, NR3C1, NR3C2, NR5A2, NRG4, NRIP1, NRP1, NT5C2, NTN4, NTRK2, NUCB2, NUDT12, NUPR1, NUPR2, NUS1, NXN, OAS2, OCLN, ODAM, OSMR,
OXCT1, PALLD, PALMD, PAM, PAPSS1, PARP8, PARP9, PARVA, PBLD, PBX3, PCDH7, PCDH9, PCSK5, PDE5A, PDGFC, PDLIM4, PDLIM5, PDP1, PDZK1IP1, PELI2, PF4, PF4V1, PFKP, PGAP4, PGC,
PGM2L1, PHACTR2, PHLDA3, PHLDB2, PIGR, PIK3C2A, PIK3C2G, PIK3R1, PITPNC1, PITPNM3, PKDCC, PKIB, PKN2, PLA2G10, PLA2G3, PLA2G7, PLAC8, PLAGL1, PLAU, PLAUR, PLCL2, PLEKHS1, PLK2, PLLP, PLOD2,
PLPP3, PLPP6, PLXNB2, PMEPA1, PNPLA3, POU2AF1, POU2F3, PPARGC1A, PPFIBP1, PPL, PPM1B, PPP1R16B, PPP2R3A, PRB1, PRB2, PRB3, PRB4, PRDM1, PRDM16, PRH1, PRH2, PRICKLE1, PRKD3, PRKG1, PRMT2,
PRNP, PROM1, PROM2, PROSER2, PRRG1, PRSS1, PRSS2, PRSS23, PRSS3, PRSS3P2, PSD3, PSTPIP2, PTAFR, PTCHD4, PTEN, PTGER2, PTGIS, PTGR1, PTPRN2, PTPRR, PTPRZ1, PTS, PTTG1IP, PXDC1, PYHIN1,
QSOX1, RAB11FIP1, RAB11FIP2, RAB12, RAB27A, RAB27B, RAB31, RAB32, RAB34, RAB38, RAB5A, RAB6B, RAB7B, RAB8B, RAC2, RAI14, RALGPS1, RAP2B, RARB, RASEF, RASGEF1B, RASSF2, RASSF5, RASSF6, RASSF9,
RBM43, RBMS1, RBMS2, RBPMS, RCAN1, RDX, REC8, RELL1, REP15, RERG, RETREG1, RETSAT, RFC5, RGS13, RGS3, RGS5, RHBDL2, RHOBTB1, RIC1, RIGI, RILPL2, RIPK4, RNASE1, RNASE4, RND3,
RNF103, RNF125, RNF183, ROR1, ROR2, RORA, RPL27A, RPS27L, RPS29, RPS6KA2, RRAS2, RRM2B, RTP4, RUNX2, SAT1, SCEL, SCIN, SCOC, SCRN1, SDR16C5, SEC14L1, SEC14L2, SEC24D, SECISBP2L, SEL1L3,
SEMA3B, SERP2, SERPINA3, SERPINA5, SERPINB1, SERPINB2, SERPINB7, SERTAD4, SESN1, SESN2, SESTD1, SETD7, SGCB, SGMS2, SH2D1B, SH3BGRL, SH3D19, SH3RF1, SH3RF2, SH3YL1, SHANK2, SHB, SHC2, SHH, SHISA2,
SHROOM2, SHROOM3, SIX4, SLAIN1, SLAMF7, SLC12A2, SLC16A3, SLC17A5, SLC19A3, SLC1A1, SLC1A2, SLC24A5, SLC25A16, SLC26A9, SLC28A3, SLC2A10, SLC35A3, SLC35A5, SLC35F5, SLC39A8, SLC40A1, SLC41A2, SLC44A3, SLC44A4, SLC49A3,
SLC4A4, SLC4A8, SLC5A1, SLC5A5, SLC6A14, SLC6A20, SLC7A7, SLC9A2, SLC9B2, SLC9D1, SLCO4C1, SLFN12, SLFN12L, SLFN5, SLIT3, SLK, SMAD3, SMAD6, SMAD7, SMARCA2, SMIM14, SMIM5, SMPDL3A, SMPDL3B, SNAP23,
SNAPC3, SNX24, SOAT1, SOCS3, SORBS2, SOSTDC1, SOX2, SOX21, SP100, SPAG16, SPAG4, SPAG9, SPART, SPATA18, SPATS2L, SPDEF, SPECC1, SPINK1, SPIRE1, SPNS2, SPRING1, SPTBN1, SPTLC2, SPTSSB, SRI,
SRPX2, SRR, ST3GAL6, ST6GALNAC1, ST6GALNAC2, ST6GALNAC3, STAM2, STC1, STEAP2, STEAP4, STK32B, STK38L, STN1, STOM, STXBP6, STYK1, SUCNR1, SULT1C2, SUSD6, SVIP, SWAP70, SYNE2, SYNE4, SYNPO, SYT13,
SYTL1, SYTL2, SYTL4, TACSTD2, TANC1, TBC1D8B, TBXAS1, TC2N, TCEAL3, TCEAL5, TCEAL8, TCEAL9, TCF4, TCP11L2, TENM4, TENT5A, TENT5C, TEP1, TET2, TFF1, TFF2, TGFA, TGFBR2, THBD, THBS1,
THRB, TIMP2, TJP1, TK2, TLCD4, TLR1, TLR2, TLR3, TLR5, TM2D2, TM4SF1, TM7SF3, TM9SF3, TMBIM1, TMC5, TMEM135, TMEM139, TMEM140, TMEM154, TMEM158, TMEM163, TMEM165, TMEM181, TMEM220, TMEM263,
TMEM64, TMEM87B, TMPRSS2, TMPRSS3, TMPRSS4, TMSB4X, TNFAIP8, TNFRSF10A, TNFRSF10B, TNFRSF10C, TNFRSF10D, TNFRSF12A, TNFSF10, TNFSF15, TNFSF9, TNIK, TNNC1, TNS4, TOM1L1, TOR4A, TPM4, TPST1, TRAF3IP2, TRAK1, TRIB2,
TRIL, TRIM59, TRIM7, TRIQK, TRNP1, TRPS1, TRPV4, TSPAN1, TSPAN2, TSPYL5, TTC9, TUBB2A, TUBB6, TUSC3, TWSG1, UBASH3B, UGCG, UGT2B10, UGT2B11, UGT2B15, UGT2B17, UGT2B28, UGT2B4, UGT2B7, UGT8,
UNC5CL, UPK1B, USP44, USP46, USP48, USP53, USP9Y, UTRN, VAMP5, VCL, VEPH1, VGLL4, VILL, VIM, VLDLR, VPS13C, VPS13D, VSIG1, VSIG2, VSIR, VWA5A, WASL, WDR35, WIPI1, WLS,
WWC1, WWC2, XAF1, YWHAH, ZC2HC1A, ZDBF2, ZDHHC13, ZDHHC2, ZDHHC20, ZDHHC7, ZG16B, ZKSCAN7, ZMAT3, ZNF287, ZNF354C, ZNF518B, ZNF608, ZNF654, ZNF655, ZNF852, ZNF879, ZNF880, ZSWIM6

Study: PMC9879425, GSE112369
